Organism: Homo sapiens
Source: Harmonizome dataset ENCODE Transcription Factor Binding Site Profiles (part 3 of 3)
Set type: transcription factor binding site profile
Association: gene-transcription factor binding site profile associations by binding of transcription factor near transcription start site of gene in cell line
Measurement: transcription factor DNA-binding by ChIP-seq

Genes, continued:
RB1CC1, RBAK, RBAK-RBAKDN, RBBP4, RBBP5, RBBP6, RBBP7, RBCK1, RBKS, RBL1, RBM10, RBM12, RBM14, RBM14-RBM4, RBM15, RBM17, RBM19, RBM22, RBM23, RBM25, RBM27, RBM28, RBM34, RBM39, RBM4,
RBM42, RBM47, RBM48, RBM4B, RBM7, RBM8A, RBMS1, RBMS2, RBMX, RBMXL1, RBPJ, RBPMS, RBSN, RBX1, RCAN3, RCAN3AS, RCC1, RCCD1, RCE1, RCL1, RCN1, RCOR1, RCOR3, RDH10, RDH11,
RDH12, RDH13, RDH5, RDX, RECQL5, REEP6, REL, RELA, RELB, RELT, REPIN1, RERE, REREP3, RESF1, RETREG2, RETREG3, RETSAT, REV1, REV3L, REXO1, REXO2, REXO4, RFC3, RFFL, RFK,
RFT1, RFWD3, RFX1, RFX2, RFX3, RFXANK, RGL1, RGL2, RGS2, RGS5, RGS9BP, RHBDD1, RHBDD3, RHBDF1, RHBDF2, RHCG, RHEBL1, RHOB, RHOBTB2, RHOD, RHOF, RHOG, RHOQ, RHOT1, RHOT2,
RHPN2, RIC8A, RIC8B, RICTOR, RIF1, RIGI, RILP, RIMKLA, RIMOC1, RIN1, RIN2, RINT1, RIOK1, RIOK2, RIOX1, RIPK4, RIPOR1, RIPOR3, RITA1, RLF, RMDN1, RMI1, RMND1, RMRP, RNASE4,
RNASEH1, RNASEH2C, RNASEK, RNASEK-C17orf49, RND1, RND2, RND3, RNF10, RNF111, RNF115, RNF121, RNF13, RNF130, RNF135, RNF138P1, RNF139, RNF141, RNF145, RNF151, RNF167, RNF168, RNF181, RNF185, RNF187, RNF19A,
RNF20, RNF207, RNF213, RNF216, RNF216P1, RNF217, RNF220, RNF25, RNF34, RNF44, RNF5P1, RNF7, RNFT1, RNFT2, RNH1, RNPC3, RNPEP, RNPS1, RNU11, RNU12, RNU4ATAC, RNU6ATAC, RO60, ROBO4, ROCK2,
ROMO1, ROPN1L, ROR1, RP1L1, RPAIN, RPAP3, RPE, RPF1, RPF2, RPH3AL, RPIA, RPL10, RPL10A, RPL11, RPL12, RPL13, RPL13A, RPL13AP5, RPL15, RPL18, RPL18A, RPL19, RPL21, RPL21P28, RPL22,
RPL22L1, RPL23, RPL23A, RPL24, RPL26, RPL26L1, RPL27, RPL27A, RPL28, RPL29, RPL3, RPL30, RPL31, RPL32, RPL34, RPL35, RPL35A, RPL36, RPL36A, RPL36A-HNRNPH2, RPL36AL, RPL37, RPL37A, RPL38, RPL39,
RPL4, RPL41, RPL5, RPL6, RPL7, RPL7A, RPL7L1, RPL8, RPL9, RPLP0, RPLP1, RPLP2, RPN2, RPP14, RPP25, RPP30, RPPH1, RPRD1B, RPRD2, RPS11, RPS12, RPS13, RPS14, RPS15, RPS15A,
RPS16, RPS19, RPS2, RPS20, RPS23, RPS24, RPS26, RPS27, RPS27A, RPS27L, RPS28, RPS29, RPS3, RPS3A, RPS4X, RPS5, RPS6, RPS6KA1, RPS6KB1, RPS6KB2, RPS6KC1, RPS7, RPS8, RPS9, RPSA,
RPSAP52, RPTOR, RPUSD3, RPUSD4, RRAS, RRBP1, RRM1, RRM2, RRP1, RRP12, RRP15, RRS1, RSAD1, RSF1, RSL1D1, RSL24D1, RSPH3, RSPH6A, RSRC1, RSRC2, RSRP1, RTEL1, RTEL1-TNFRSF6B, RTKN, RTN2,
RTN3, RTN4, RTTN, RUFY1, RUFY2, RUNX1, RUNX3, RUSC1-AS1, RUSC2, RUVBL1, RUVBL2, RWDD1, RXRA, RXYLT1, S100A10, S100A13, S100A2, S100A3, S100A4, S100A6, S100PBP, S1PR4, SAAL1, SAC3D1, SACK1E,
SACK1G, SACK1H, SACM1L, SAE1, SAMD10, SAMD4B, SAMD8, SAMD9L, SAP30BP, SAPCD2, SAR1A, SAR1B, SARAF, SARM1, SARNP, SARS2, SART1, SART3, SASS6, SAT1, SAV1, SAXO2, SBDS, SBDSP1, SBF2,
SBK3, SBSN, SCAF1, SCAF11, SCAMP1, SCAMP2, SCAMP3, SCAND1, SCAND2P, SCAND3, SCARA5, SCARNA16, SCARNA17, SCARNA2, SCARNA27, SCD, SCFD1, SCLY, SCN1B, SCN4A, SCN9A, SCNM1, SCNN1A, SCO1, SCOC,
SCRIB, SCRN2, SCYL3, SDAD1, SDC1, SDCBP, SDCCAG8, SDE2, SDF2, SDHAF1, SDHAF2, SDHAF3, SDHD, SDSL, SEC11A, SEC13, SEC14L1, SEC14L5, SEC16B, SEC22B, SEC22C, SEC23B, SEC23IP, SEC24A, SEC24C,
SEC61B, SEC61G, SECISBP2, SECTM1, SELENBP1, SELENOH, SELENOI, SELENOT, SELENOW, SEM1, SEMA3A, SEMA3C, SEMA4B, SENP1, SENP3, SENP3-EIF4A1, SENP6, SENP7, SEPHS2, SEPTIN2, SEPTIN7, SEPTIN7P2, SEPTIN9, SERBP1, SERP1,
SERPINA3, SERPINB8, SERPINE1, SERPINE2, SERPINH1, SERTAD1, SERTAD3, SERTAD4, SERTAD4-AS1, SESN1, SET, SETD1A, SETD3, SETD5, SETD7, SETD9, SETDB1, SETDB2, SETX, SEZ6, SEZ6L2, SF1, SF3A2, SF3A3, SF3B1,
SF3B2, SF3B3, SF3B4, SF3B6, SFI1, SFN, SFPQ, SFR1, SFRP4, SFSWAP, SFT2D3, SFTPC, SFXN3, SFXN5, SGF29, SGK2, SGMS1, SGMS2, SGO1, SGPP1, SGSM2, SGSM3, SGTB, SH2B1, SH2D3A,
SH2D4A, SH2D4B, SH2D5, SH3BGRL3, SH3BP5, SH3BP5L, SH3D19, SH3GL1, SH3RF1, SH3RF2, SHARPIN, SHB, SHBG, SHC1, SHC3, SHC4, SHF, SHH, SHKBP1, SHLD1, SHLD2, SHMT1, SHOC2, SHPK, SHTN1,
SIAH2, SIK1, SIN3A, SINHCAF, SIPA1, SIPA1L3, SIRAL1, SIRT2, SIRT3, SIRT4, SIRT5, SIRT6, SIT1, SIVA1, SIX5, SKA2, SKAP2, SKIC8, SKIDA1, SKIL, SKP1, SLC12A4, SLC15A4, SLC16A13, SLC16A4,
SLC16A5, SLC16A6, SLC17A3, SLC17A5, SLC19A2, SLC1A5, SLC20A1, SLC22A4, SLC23A1, SLC25A10, SLC25A11, SLC25A16, SLC25A19, SLC25A22, SLC25A25, SLC25A28, SLC25A3, SLC25A32, SLC25A35, SLC25A36, SLC25A37, SLC25A39, SLC25A44, SLC25A45, SLC25A5,
SLC25A5-AS1, SLC25A51, SLC25A53, SLC25A6, SLC26A2, SLC26A6, SLC27A4, SLC29A3, SLC2A1, SLC2A12, SLC2A13, SLC2A4, SLC30A5, SLC30A6, SLC33A1, SLC33A2, SLC35A4, SLC35A5, SLC35B1, SLC35B4, SLC35D2, SLC35E3, SLC35E4, SLC35F5, SLC35F6,
SLC35G2, SLC35G6, SLC36A4, SLC38A1, SLC38A10, SLC38A12, SLC38A2, SLC38A6, SLC39A1, SLC39A10, SLC39A13, SLC39A3, SLC39A9, SLC3A1, SLC3A2, SLC43A2, SLC44A1, SLC45A3, SLC45A4, SLC49A3, SLC49A4, SLC4A1AP, SLC4A2, SLC50A1, SLC51B,
SLC52A2, SLC5A11, SLC5A6, SLC61A1, SLC66A3, SLC67A1, SLC67A1-AS, SLC6A9, SLC7A1, SLC7A11, SLC7A2, SLC7A5, SLC7A5P1, SLC7A6, SLC9A1, SLC9A5, SLC9A8, SLCO5A1, SLEAR, SLF1, SLF2, SLFN12, SLFN5, SLIRP, SLIRP-OT1,
SLMAP, SLTM, SLX4IP, SMAD3, SMAD6, SMAGP, SMARCA2, SMARCAD1, SMARCAL1, SMARCC2, SMARCD1, SMARCD2, SMARCE1, SMC2, SMC3, SMC4, SMC6, SMCO4, SMCR8, SMG5, SMG7, SMG7-AS1, SMG8, SMG9, SMIM14,
SMIM15, SMIM26, SMIM5, SMIM7, SMNDC1, SMOX, SMPD1, SMPD2, SMPDL3A, SMU1, SMURF2, SMYD5, SNAI3, SNAP25, SNAP47, SNAPC5, SNAR-E, SNAR-G1, SNCG, SND1, SNF8, SNHG1, SNHG11, SNHG12, SNHG15,
SNHG20, SNHG29, SNHG3, SNHG32, SNHG4, SNHG5, SNHG6, SNHG7, SNHG8, SNHG9, SNORA10, SNORA13, SNORA14A, SNORA14B, SNORA16A, SNORA17A, SNORA17B, SNORA21, SNORA24, SNORA26, SNORA3A, SNORA44, SNORA48, SNORA50C, SNORA52,
SNORA57, SNORA6, SNORA61, SNORA64, SNORA65, SNORA67, SNORA70, SNORA71A, SNORA71B, SNORA71D, SNORA71E, SNORA78, SNORA7A, SNORA80B, SNORA84, SNORA9, SNORD101, SNORD104, SNORD105, SNORD110, SNORD111B, SNORD114-17, SNORD114-18, SNORD114-19, SNORD114-20,
SNORD114-21, SNORD114-22, SNORD114-23, SNORD114-24, SNORD114-26, SNORD114-27, SNORD114-28, SNORD114-29, SNORD114-3, SNORD114-30, SNORD114-31, SNORD114-4, SNORD114-5, SNORD114-6, SNORD12, SNORD12B, SNORD12C, SNORD139, SNORD15A, SNORD16, SNORD18A, SNORD1C, SNORD2, SNORD22, SNORD24,
SNORD25, SNORD26, SNORD27, SNORD28, SNORD29, SNORD31, SNORD32A, SNORD33, SNORD34, SNORD35A, SNORD35B, SNORD36B, SNORD42A, SNORD42B, SNORD43, SNORD44, SNORD45A, SNORD45B, SNORD45C, SNORD46, SNORD48, SNORD49A, SNORD49B, SNORD4B, SNORD50A,
SNORD50B, SNORD54, SNORD55, SNORD59A, SNORD60, SNORD61, SNORD68, SNORD74, SNORD75, SNORD76, SNORD77, SNORD83A, SNORD93, SNORD95, SNORD96A, SNPH, SNRNP25, SNRNP27, SNRNP35, SNRNP70, SNRPA, SNRPA1, SNRPB, SNRPB2, SNRPD2,
SNRPD3, SNRPE, SNRPF, SNRPG, SNTB2, SNUPN, SNW1, SNX1, SNX11, SNX14, SNX15, SNX16, SNX17, SNX21, SNX24, SNX29, SNX3, SNX33, SNX5, SOCS2, SOCS3, SOCS5, SOCS7, SOD2, SON,
SOS1, SOS2, SOST, SOX12, SOX13, SOX15, SOX9, SP1, SP100, SP2, SP3, SP4, SPAG16, SPAG4, SPAG5, SPAG5-AS1, SPAG7, SPAG9, SPAST, SPATA12, SPATA17, SPATA2, SPATA20, SPATA24, SPATA2L,
SPATA33, SPATS2L, SPDL1, SPECC1, SPEF1, SPEF2, SPEN, SPEN-AS1, SPG21, SPG7, SPHK1, SPHK2, SPICE1, SPINT2, SPMIP3, SPNS1, SPNS2, SPOCD1, SPOP, SPPL2A, SPPL2B, SPR, SPRED1, SPRED2, SPRING1,
SPRR1B, SPRTN, SPRY4, SPRYD3, SPRYD4, SPRYD7, SPSB1, SPSB2, SPSB3, SPTAN1, SPTBN1, SPTBN4, SPTLC1, SPTLC3, SPTY2D1, SPX, SQOR, SRA1, SRBD1, SRC, SRCAP, SRCIN1, SRD5A1, SREBF1, SREBF2,
SREK1, SREK1IP1, SRFBP1, SRGAP1, SRGN, SRI, SRP19, SRP54, SRP68, SRP72, SRP9, SRPX2, SRRM1, SRRM2, SRRT, SRSF1, SRSF10, SRSF2, SRSF3, SRSF4, SRSF5, SRSF6, SRSF7, SRSF9, SRXN1,
SSBP1, SSBP2, SSBP3, SSC5D, SSH2, SSH3, SSNA1, SSR2, SSR3, SSU72, SSX2IP, ST20, ST20-AS1, ST20-MTHFS, ST3GAL1, ST3GAL2, ST3GAL4, ST3GAL5, ST6GAL2, ST7, ST7-AS1, ST7-AS2, ST7-OT4, ST7L, ST8SIA1,
STAG1, STAG2, STAM, STAM2, STAMBPL1, STARD10, STARD3, STARD3NL, STAT1, STAT3, STAT5B, STAT6, STEEP1, STIM1, STIP1, STK10, STK11IP, STK16, STK17A, STK25, STK3, STK32B, STK35, STK36, STK40,
STMP1, STN1, STOML2, STRA13, STRADA, STRAP, STRN3, STT3A, STT3B, STX12, STX16, STX16-NPEPL1, STX18, STX1A, STX3, STX5, STX6, STX8, STXBP3, STXBP4, STYXL1, SUCLG1, SUCLG2, SUCO, SUDS3,
SUFU, SUGCT, SULT2B1, SULT6B1, SUMF2, SUN2, SUOX, SUPT16H, SUPT4H1, SUPT5H, SUPT6H, SUPT7L, SUPV3L1, SURF6, SUZ12P1, SVIL, SWT1, SYAP1, SYMPK, SYNC, SYNGAP1, SYNGR4, SYNJ2, SYNRG, SYS1,
SYS1-DBNDD2, SYT1, SYT5, SYT7, SYT8, SYVN1, TACO1, TADA1, TADA2A, TADA3, TAF10, TAF11, TAF12, TAF15, TAF1A, TAF1B, TAF1C, TAF1D, TAF2, TAF3, TAF5, TAF6, TAF6L, TAF9, TAGLN2,
TAMM41, TANGO6, TANK, TAOK1, TAOK3, TARBP2, TARS1, TARS2, TAS1R1, TASOR2, TATDN1, TATDN3, TAX1BP1, TAX1BP3, TBC1D10B, TBC1D15, TBC1D16, TBC1D17, TBC1D19, TBC1D2, TBC1D22A, TBC1D23, TBC1D24, TBC1D25, TBC1D32,
TBC1D4, TBC1D5, TBC1D8, TBCA, TBCB, TBCC, TBCCD1, TBCE, TBK1, TBL1X, TBL2, TBL3, TBP, TBPL1, TBX18, TBX3, TBX6, TCAP, TCEA1, TCEAL1, TCEANC, TCERG1, TCF12, TCF25, TCF7L1,
TCF7L2, TCHP, TCIM, TCP11L1, TCP11L2, TCTN1, TCTN3, TDG, TDP1, TDP2, TEAD1, TEAD2, TEAD4, TEDC1, TEFM, TEN1, TEN1-CDK3, TENM2, TENT2, TENT4B, TENT5B, TEPSIN, TERF2, TERF2IP, TES,
TESK1, TET2, TEX14, TEX19, TEX2, TEX9, TFAM, TFAP4, TFB2M, TFCP2, TFE3, TFF1, TFPI, TFPI2, TFPT, TFRC, TGFB1, TGFB1I1, TGFB2, TGFBI, TGFBR1, TGFBR2, TGIF1, TGM2, TGOLN2,
TGS1, THADA, THAP1, THAP10, THAP2, THAP5, THAP7, THAP7-AS1, THAP8, THAP9, THBD, THBS1, THBS3, THEM4, THEM6, THG1L, THNSL1, THOC1, THOC2, THOC5, THOC6, THRA, THRAP3, THSD1P1, THUMPD3,
TIA1, TIAL1, TICRR, TIGD1, TIGD5, TIMCC, TIMELESS, TIMM10, TIMM10B, TIMM13, TIMM17A, TIMM17B, TIMM21, TIMM22, TIMM29, TIMM44, TIMM50, TIMM8B, TIMM9, TIMMDC1, TIMP1, TINF2, TIPARP, TIPARP-AS1, TIPIN,
TIPRL, TJP1, TK1, TKFC, TLCD1, TLCD2, TLCD3B, TLE1, TLE3, TLE4, TLN1, TLN2, TLNRD1, TLR6, TM2D1, TM2D3, TM4SF1, TM4SF18, TM4SF19, TM4SF19-DYNLT2B, TM4SF20, TM4SF4, TM9SF1, TM9SF3, TM9SF4,
TMA16, TMBIM4, TMBIM6, TMC7, TMCC2, TMCO1, TMCO6, TMED1, TMED10, TMED2, TMED4, TMED5, TMEM101, TMEM102, TMEM105, TMEM106A, TMEM106B, TMEM109, TMEM116, TMEM120B, TMEM126A, TMEM128, TMEM130, TMEM131, TMEM134,
TMEM135, TMEM138, TMEM141, TMEM143, TMEM144, TMEM147, TMEM14A, TMEM14C, TMEM150A, TMEM154, TMEM156, TMEM160, TMEM161A, TMEM168, TMEM17, TMEM170A, TMEM179B, TMEM18, TMEM183A, TMEM183BP, TMEM184A, TMEM185B, TMEM187, TMEM198B, TMEM203,
TMEM205, TMEM208, TMEM209, TMEM214, TMEM216, TMEM219, TMEM221, TMEM223, TMEM230, TMEM234, TMEM237, TMEM238, TMEM239, TMEM242, TMEM245, TMEM250, TMEM256, TMEM256-PLSCR3, TMEM258, TMEM259, TMEM260, TMEM267, TMEM268, TMEM38A, TMEM39A,
TMEM39B, TMEM41A, TMEM41B, TMEM43, TMEM60, TMEM65, TMEM68, TMEM69, TMEM79, TMEM80, TMEM87A, TMEM87B, TMEM91, TMEM94, TMEM95, TMEM97, TMEM9B, TMIGD1, TMOD3, TMPO, TMPPE, TMSB10, TMSB4X, TMT1B, TMTC3,
TMTC4, TMUB2, TMX2, TMX2-CTNND1, TNC, TNFAIP1, TNFAIP3, TNFRSF10A, TNFRSF10A-DT, TNFRSF10B, TNFRSF10D, TNFRSF12A, TNFRSF18, TNFRSF1A, TNFRSF21, TNFRSF9, TNFSF15, TNKS, TNNI3, TNPO2, TNPO3, TNRC18, TNS2, TNS3, TNS4,
TOB1, TOB2, TOE1, TOM1L2, TOMM20, TOMM22, TOMM40, TOMM40L, TOMM5, TOMM6, TOMM7, TOMM70, TOP1MT, TOP2A, TOP3A, TOP6BL, TOR1AIP1, TOR1AIP2, TOR2A, TOR3A, TOR4A, TOX4, TP53, TP53I13, TP53I3,
TP53INP2, TPCN1, TPCN2, TPD52L2, TPGS1, TPI1P2, TPI1P3, TPK1, TPM1, TPM2, TPR, TPRKB, TPT1, TPX2, TRA2A, TRADD, TRAF2, TRAF3IP2, TRAF3IP2-AS1, TRAF4, TRAF6, TRAF7, TRAM1, TRAM2, TRAPPC1,
TRAPPC12, TRAPPC13, TRAPPC3, TRAPPC6A, TRAPPC6B, TRAPPC9, TRDMT1, TRERF1, TREX1, TRIAP1, TRIB1, TRIB3, TRIM23, TRIM25, TRIM28, TRIM32, TRIM34, TRIM35, TRIM37, TRIM4, TRIM41, TRIM46, TRIM47, TRIM5, TRIM52,
TRIM6, TRIM6-TRIM34, TRIM65, TRIM67, TRIM7, TRIM8, TRIM9, TRIP10, TRIP11, TRIP12, TRIP4, TRIP6, TRIQK, TRMO, TRMT1, TRMT10A, TRMT10C, TRMT11, TRMT112, TRMT13, TRMT1L, TRMT5, TRMT6, TRMT61A, TRMT61B,
TRNP1, TRNT1, TROAP, TRPC4AP, TRPM7, TRPT1, TRUB1, TRUB2, TSACC, TSC1, TSC22D1, TSC22D2, TSC22D4, TSEN15, TSEN34, TSEN54, TSFM, TSG101, TSGA10, TSKU, TSLIG1, TSLIG3B, TSLIG3C, TSN, TSNAX,
TSNAX-DISC1, TSNAXIP1, TSPAN15, TSPAN31, TSPAN4, TSPO2, TSR1, TSR3, TSSC4, TSSK6, TSTD2, TTC1, TTC13, TTC17, TTC19, TTC21A, TTC21B, TTC27, TTC28, TTC31, TTC32, TTC33, TTC4, TTC41P, TTC5,
TTC7A, TTC9, TTC9B, TTC9C, TTI1, TTI2, TTLL13, TTPAL, TTYH2, TUBA1A, TUBA1B, TUBA1C, TUBA4A, TUBA4B, TUBB3, TUBB4B, TUBB6, TUBD1, TUBG1, TUBG2, TUBGCP2, TUBGCP3, TUBGCP5, TUFM, TUFT1,
TULP2, TUT1, TUT7, TVP23B, TWF2, TXN, TXNDC11, TXNDC15, TXNDC17, TXNDC9, TXNL4B, TXNRD1, TYMS, TYMSOS, TYSND1, TYW1, TYW1B, TYW2, TYW3, TYW5, U2AF1L4, U2AF2, U2SURP, UACA, UBA2,
UBA3, UBALD1, UBALD2, UBAP1, UBAP2, UBAP2L, UBASH3B, UBB, UBC, UBE2B, UBE2D1, UBE2D2, UBE2D4, UBE2G1, UBE2H, UBE2I, UBE2K, UBE2L6, UBE2M, UBE2Q1, UBE2R2, UBE2S, UBE2T, UBE2Z, UBE3B,
UBFD1, UBLCP1, UBN1, UBOX5, UBP1, UBQLN1, UBQLN4, UBR5, UBR7, UBTD1, UBTF, UBXN1, UBXN4, UBXN6, UBXN8, UCHL1, UCHL5, UCK2, UCKL1, UCN2, UCP2, UEVLD, UFC1, UFD1, UFL1,
UFSP1, UGCG, UGDH, UGGT1, UGP2, UGT1A5, UGT1A6, UGT2B11, UGT2B15, UGT2B7, UHRF1, UIMC1, ULBP3, ULK1, ULK4, UMPS, UNC13D, UNC45A, UNC50, UNC5CL, UNC79, UNC93B1, UNG, UNK, UPF2,
UPP1, UQCC1, UQCC3, UQCC6, UQCR11, UQCRC2, UQCRH, UQCRQ, URGCP, URM1, UROD, USF1, USF2, USP1, USP12, USP15, USP21, USP22, USP3, USP30, USP32, USP34, USP35, USP36, USP37,
USP39, USP40, USP42, USP43, USP47, USP48, USP5, USP53, USP8, USP9X, USPL1, UTP11, UTP15, UTP18, UTP23, UTP25, UTP3, UTP6, UVRAG, UXS1, UXT, VAMP1, VAMP2, VAMP4, VAMP5,
VAPA, VASN, VASP, VAT1, VAV2, VCF1, VCL, VCPIP1, VDAC1, VDAC2, VDAC3, VEGFC, VEZF1, VEZT, VGLL3, VIM, VIPAS39, VIPR1, VIRMA, VKORC1, VMA22, VMAC, VMO1, VMP1, VNN1,
VNN2, VNN3P, VOPP1, VPS13B, VPS25, VPS26A, VPS28, VPS29, VPS33A, VPS35L, VPS37B, VPS45, VPS4B, VPS50, VPS53, VPS72, VPS9D1, VRK2, VRK3, VSIG10, VSIR, VTI1A, VTI1B, VTN, VTRNA1-1,
VTRNA1-2, VTRNA1-3, VWA5A, WAC, WARS1, WASF1, WASF2, WASH2P, WASHC2C, WASHC4, WASHC5, WASL, WBP1, WBP11, WBP2, WBP4, WDPCP, WDR11, WDR12, WDR19, WDR20, WDR24, WDR25, WDR26, WDR31,
WDR35, WDR36, WDR4, WDR43, WDR5, WDR53, WDR54, WDR55, WDR59, WDR5B, WDR62, WDR70, WDR73, WDR74, WDR75, WDR81, WDR82, WDR83OS, WDR87, WDR89, WEE1, WIPF2, WNK1, WNT9A, WRAP53,
WSB1, WTAP, WWP1, WWTR1-AS1, XAB2, XBP1, XDH, XKR8, XKR9, XPC, XPO1, XPO6, XPOT, XRCC2, XRCC3, XRCC5, XRCC6, XRN1, XRN2, XTBD1, XYLT2, YAP1, YARS1, YARS2, YBEY,
YBX3, YEATS4, YIF1A, YIF1B, YIPF2, YIPF3, YIPF6, YJU2, YKT6, YLPM1, YME1L1, YOD1, YPEL4, YPEL5, YTHDC2, YTHDF2, YTHDF3, YWHAE, YWHAG, YWHAQ, YWHAZ, YY1AP1, ZBED1, ZBED11, ZBED2,
ZBED3, ZBED5, ZBED8L, ZBTB1, ZBTB11, ZBTB2, ZBTB20, ZBTB25, ZBTB3, ZBTB35, ZBTB37, ZBTB4, ZBTB40, ZBTB41, ZBTB43, ZBTB45, ZBTB47, ZBTB5, ZBTB6, ZBTB7B, ZC2HC1C, ZC3H10, ZC3H12D, ZC3H15, ZC3H3,
ZC3H4, ZC3H6, ZC3H7A, ZC3HAV1, ZC3HC1, ZCCHC10, ZCCHC14, ZCCHC3, ZCCHC7, ZCCHC8, ZCCHC9, ZCRB1, ZCWPW1, ZDHHC17, ZDHHC2, ZDHHC24, ZDHHC5, ZDHHC6, ZDHHC7, ZER1, ZFAND2A, ZFAND2B, ZFAND3, ZFAND4, ZFAND5,
ZFAND6, ZFAS1, ZFAT, ZFC3H1, ZFP14, ZFP36, ZFP36L1, ZFP36L2, ZFP62, ZFP64, ZFP91, ZFP91-CNTF, ZFTA, ZFYVE16, ZFYVE21, ZFYVE27, ZGRF1, ZHX1, ZHX1-C8orf76, ZKSCAN1, ZKSCAN2, ZKSCAN4, ZKSCAN5, ZMAT2, ZMIZ1,
ZMPSTE24, ZMYM3, ZMYND10, ZMYND11, ZMYND8, ZNF114, ZNF12, ZNF121, ZNF133, ZNF140, ZNF142, ZNF143, ZNF146, ZNF148, ZNF165, ZNF174, ZNF175, ZNF18, ZNF180, ZNF181, ZNF184, ZNF2, ZNF200, ZNF205, ZNF207,
ZNF213, ZNF217, ZNF219, ZNF223, ZNF224, ZNF225, ZNF226, ZNF227, ZNF23, ZNF230, ZNF233, ZNF235, ZNF25, ZNF250, ZNF251, ZNF252P, ZNF252P-AS1, ZNF254, ZNF26, ZNF260, ZNF263, ZNF268, ZNF271P, ZNF274, ZNF276,
ZNF280D, ZNF282, ZNF284, ZNF286B, ZNF296, ZNF3, ZNF30, ZNF302, ZNF326, ZNF331, ZNF335, ZNF337, ZNF33B, ZNF34, ZNF341, ZNF343, ZNF346, ZNF354A, ZNF362, ZNF367, ZNF37A, ZNF384, ZNF394, ZNF397, ZNF398,
ZNF408, ZNF410, ZNF414, ZNF425, ZNF428, ZNF432, ZNF438, ZNF444, ZNF446, ZNF449, ZNF45, ZNF460, ZNF461, ZNF473, ZNF48, ZNF484, ZNF487, ZNF497, ZNF500, ZNF503, ZNF503-AS1, ZNF503-AS2, ZNF507, ZNF511, ZNF512,
ZNF513, ZNF517, ZNF518A, ZNF524, ZNF526, ZNF546, ZNF555, ZNF561, ZNF562, ZNF565, ZNF566, ZNF567, ZNF569, ZNF570, ZNF571, ZNF574, ZNF575, ZNF576, ZNF579, ZNF580, ZNF581, ZNF584, ZNF593, ZNF598, ZNF605,
ZNF623, ZNF624, ZNF628, ZNF629, ZNF639, ZNF646, ZNF652, ZNF655, ZNF668, ZNF674, ZNF678, ZNF687, ZNF688, ZNF689, ZNF692, ZNF696, ZNF697, ZNF7, ZNF704, ZNF706, ZNF707, ZNF721, ZNF740, ZNF747, ZNF749,
ZNF76, ZNF764, ZNF766, ZNF768, ZNF770, ZNF771, ZNF778, ZNF780A, ZNF780B, ZNF786, ZNF787, ZNF789, ZNF79, ZNF8, ZNF800, ZNF805, ZNF815P, ZNF830, ZNF837, ZNF839, ZNF860, ZNFX1, ZNHIT1, ZNHIT2, ZNHIT3,
ZNHIT6, ZNRD2, ZNRF1, ZRANB2, ZRANB3, ZSCAN12, ZSCAN2, ZSCAN21, ZSCAN22, ZSCAN25, ZSCAN30, ZSCAN31, ZSCAN32, ZSCAN9, ZSWIM4, ZSWIM7, ZWILCH, ZWINT, ZXDB, ZYX, ZZEF1, ZZZ3

Gene list: FOSL2_A549_hg19_2
